Organism: Methylotuvimicrobium buryatense 5GB1
Source: iModulonDB, dataset modulome
Method: independent component analysis of an RNA expression compendium
Expression variance explained: 0.67%

Member genes:
- EQU24_RS00055: DUF3240 domain-containing protein [Function unknown]
- EQU24_RS00220: type II toxin-antitoxin system HicA family toxin [Cell motility]
- EQU24_RS00345: hypothetical protein [Function unknown]
- EQU24_RS00385: hypothetical protein
- guaA (EQU24_RS00575): glutamine-hydrolyzing GMP synthase [Nucleotide transport and metabolism]
- EQU24_RS00675: c-type cytochrome [Energy production and conversion]
- EQU24_RS00780: hypothetical protein
- EQU24_RS00910: DUF3301 domain-containing protein [Function unknown]
- EQU24_RS00950: hypothetical protein
- EQU24_RS01135: hypothetical protein
- EQU24_RS01155: hypothetical protein
- EQU24_RS01170: Y-family DNA polymerase [Replication, recombination and repair]
- EQU24_RS01495: hypothetical protein
- EQU24_RS01540: hypothetical protein
- EQU24_RS01595: putative motility protein
- EQU24_RS01705: hotdog family protein [Lipid transport and metabolism]
- EQU24_RS01825: hypothetical protein
- EQU24_RS01840: 5'-deoxynucleotidase [Function unknown]
- EQU24_RS01860: hypothetical protein [Replication, recombination and repair]
- EQU24_RS01930: type II toxin-antitoxin system Phd/YefM family antitoxin [Cell cycle control, cell division, chromosome partitioning]
- EQU24_RS02100: HicB family protein [Function unknown]
- EQU24_RS02160: hypothetical protein
- EQU24_RS02215: ParA family protein [Cell cycle control, cell division, chromosome partitioning]
- EQU24_RS02340: hypothetical protein
- EQU24_RS02530: hypothetical protein
- pqqA (EQU24_RS02970): pyrroloquinoline quinone precursor peptide PqqA
- EQU24_RS03005: hypothetical protein
- EQU24_RS03140: STAS domain-containing protein [Function unknown]
- mlaD (EQU24_RS03145): outer membrane lipid asymmetry maintenance protein MlaD [Secondary metabolites biosynthesis, transport, and catabolism]
- EQU24_RS03440: DUF2288 domain-containing protein [Function unknown]
- EQU24_RS03555: hypothetical protein
- EQU24_RS03605: MarR family transcriptional regulator [Transcription]
- EQU24_RS03775: ribose-phosphate diphosphokinase [Nucleotide transport and metabolism]
- EQU24_RS03780: 50S ribosomal protein L25/general stress protein Ctc [Translation, ribosomal structure and biogenesis]
- EQU24_RS03790
- EQU24_RS04160
- EQU24_RS04170: TIGR02449 family protein
- EQU24_RS04245: sodium:proton antiporter [Inorganic ion transport and metabolism]
- EQU24_RS04250: AmpG family muropeptide MFS transporter [Amino acid transport and metabolism]
- EQU24_RS04315: DNA-binding protein [Function unknown]
- hemE (EQU24_RS04515): uroporphyrinogen decarboxylase [Coenzyme transport and metabolism]
- EQU24_RS04535: hypothetical protein
- EQU24_RS04600: prepilin-type N-terminal cleavage/methylation domain-containing protein [Cell motility]
- EQU24_RS04605: hypothetical protein
- EQU24_RS05055: hypothetical protein
- EQU24_RS05090: hypothetical protein
- EQU24_RS05220
- EQU24_RS05345: hypothetical protein
- genX (EQU24_RS05490): EF-P lysine aminoacylase GenX [Translation, ribosomal structure and biogenesis]
- EQU24_RS05580: hypothetical protein
- EQU24_RS05745: hypothetical protein
- EQU24_RS05760: hypothetical protein
- EQU24_RS05880: hypothetical protein
- EQU24_RS05960: PilZ domain-containing protein [Function unknown]
- EQU24_RS06020: hypothetical protein
- EQU24_RS06065: hypothetical protein [Function unknown]
- EQU24_RS06145: hypothetical protein
- EQU24_RS06160: methylenetetrahydromethanopterin dehydrogenase [Coenzyme transport and metabolism]
- EQU24_RS06305: hypothetical protein [Function unknown]
- EQU24_RS06320
- EQU24_RS06380: hypothetical protein
- EQU24_RS06390: IS66 family transposase [Replication, recombination and repair]
- EQU24_RS06430: TIGR03087 family PEP-CTERM/XrtA system glycosyltransferase [Cell wall/membrane/envelope biogenesis]
- EQU24_RS06650: hypothetical protein
- EQU24_RS06755: phospholipid carrier-dependent glycosyltransferase
- EQU24_RS06960: DUF1674 domain-containing protein
- EQU24_RS07035: ABC transporter permease [Defense mechanisms]
- EQU24_RS07060: hypothetical protein [Energy production and conversion]
- EQU24_RS07365: biliverdin-producing heme oxygenase
- rpmI (EQU24_RS07390): 50S ribosomal protein L35 [Translation, ribosomal structure and biogenesis]
- EQU24_RS07500: MazF family transcriptional regulator [Signal transduction mechanisms]
- EQU24_RS07585: HigA family addiction module antidote protein [Transcription]
- dksA (EQU24_RS07835): RNA polymerase-binding protein DksA [Signal transduction mechanisms]
- EQU24_RS07925: hypothetical protein
- csrA (EQU24_RS07950): carbon storage regulator CsrA [Translation, ribosomal structure and biogenesis]
- EQU24_RS07960
- EQU24_RS07995: IS3 family transposase [Replication, recombination and repair]
- EQU24_RS08080: transcriptional regulator [Transcription]
- EQU24_RS08130: type II toxin-antitoxin system Phd/YefM family antitoxin [Cell cycle control, cell division, chromosome partitioning]
- EQU24_RS08140: transposase [Replication, recombination and repair]
- EQU24_RS08205: hypothetical protein [Transcription]
- alr (EQU24_RS08635): alanine racemase [Cell wall/membrane/envelope biogenesis]
- EQU24_RS08685: 2Fe-2S iron-sulfur cluster binding domain-containing protein [Energy production and conversion]
- EQU24_RS08830: transposase [Replication, recombination and repair]
- EQU24_RS08980: hypothetical protein
- EQU24_RS09155: hypothetical protein
- EQU24_RS09365: diacylglycerol kinase [Cell wall/membrane/envelope biogenesis]
- EQU24_RS09470: hypothetical protein
- EQU24_RS09545: hypothetical protein [Function unknown]
- EQU24_RS09570: hypothetical protein
- EQU24_RS09725: hypothetical protein
- EQU24_RS09765: NADH:ubiquinone reductase (Na(+)-transporting) subunit B [Energy production and conversion]
- EQU24_RS09830
- EQU24_RS09965: hypothetical protein
- EQU24_RS10025: STAS domain-containing protein [Signal transduction mechanisms]
- EQU24_RS10140: pyrimidine/purine nucleoside phosphorylase [Function unknown]
- EQU24_RS10230: SUF system Fe-S cluster assembly regulator [Transcription]
- EQU24_RS10325: PEP-CTERM/exosortase system-associated acyltransferase [Secondary metabolites biosynthesis, transport, and catabolism]
- EQU24_RS10545: hypothetical protein [Cell motility]
- EQU24_RS10680: IS4 family transposase [Replication, recombination and repair]
- EQU24_RS10780
- EQU24_RS10965: phage tail protein [Function unknown]
- EQU24_RS11035: hypothetical protein
- EQU24_RS11040: DUF2905 domain-containing protein [Function unknown]
- EQU24_RS11075: HypC/HybG/HupF family hydrogenase formation chaperone [Post-translational modification, protein turnover, and chaperones]
- ssb (EQU24_RS11335): single-stranded DNA-binding protein [Replication, recombination and repair]
- EQU24_RS11605: GNAT family acetyltransferase [Transcription]
- EQU24_RS11755: bifunctional ADP-dependent NAD(P)H-hydrate dehydratase/NAD(P)H-hydrate epimerase [Coenzyme transport and metabolism]
- EQU24_RS11920: transcriptional regulator [Transcription]
- EQU24_RS11970: hypothetical protein [Secondary metabolites biosynthesis, transport, and catabolism]
- EQU24_RS11990: IS1595 family transposase [Replication, recombination and repair]
- EQU24_RS12000: hypothetical protein
- EQU24_RS12060: NADH dehydrogenase [Energy production and conversion]
- EQU24_RS12120: hypothetical protein
- EQU24_RS12130: hypothetical protein [Function unknown]
- EQU24_RS12145: hypothetical protein
- EQU24_RS12150: DUF1887 family protein [Function unknown]
- queF (EQU24_RS12320): NADPH-dependent 7-cyano-7-deazaguanine reductase QueF [Function unknown]
- EQU24_RS12460
- EQU24_RS12655: barstar family protein [Transcription]
- EQU24_RS12675: divalent-cation tolerance protein CutA [Inorganic ion transport and metabolism]
- EQU24_RS12710: DUF3426 domain-containing protein [Function unknown]
- EQU24_RS12720: hypothetical protein [Function unknown]
- EQU24_RS12870: hypothetical protein
- EQU24_RS12900: lipoprotein
- EQU24_RS12960: L,D-transpeptidase family protein [Cell wall/membrane/envelope biogenesis]
- EQU24_RS12970: L,D-transpeptidase family protein [Function unknown]
- EQU24_RS13015: hypothetical protein
- EQU24_RS13040: hypothetical protein
- EQU24_RS13055: hypothetical protein
- EQU24_RS13185: CvpA family protein [Function unknown]
- EQU24_RS13290: undecaprenyl-diphosphate phosphatase [Defense mechanisms]
- ispF (EQU24_RS13300): 2-C-methyl-D-erythritol 2,4-cyclodiphosphate synthase [Lipid transport and metabolism]
- EQU24_RS13450: hypothetical protein
- EQU24_RS13500: hypothetical protein [Signal transduction mechanisms]
- EQU24_RS13665: hypothetical protein
- EQU24_RS13705: hypothetical protein
- arsB (EQU24_RS13710): ACR3 family arsenite efflux transporter [Inorganic ion transport and metabolism]
- EQU24_RS13720: metalloregulator ArsR/SmtB family transcription factor [Transcription]
- EQU24_RS13770: hypothetical protein
- EQU24_RS13810: hypothetical protein
- EQU24_RS13865: hypothetical protein
- EQU24_RS13910: hypothetical protein
- EQU24_RS13965: NUDIX domain-containing protein [Lipid transport and metabolism]
- EQU24_RS13995: hypothetical protein
- EQU24_RS14140: bacteriohemerythrin [Inorganic ion transport and metabolism]
- EQU24_RS14180: CopG family transcriptional regulator [Transcription]
- EQU24_RS14195: hypothetical protein
- EQU24_RS14350: LapA family protein
- EQU24_RS14365: (d)CMP kinase [Nucleotide transport and metabolism]
- ccmB (EQU24_RS14450): heme exporter protein CcmB [Intracellular trafficking, secretion, and vesicular transport]
- EQU24_RS14460: hypothetical protein
- EQU24_RS14480: DUF3096 domain-containing protein [Function unknown]
- EQU24_RS14555: CsbD family protein
- EQU24_RS14560: CsbD family protein
- EQU24_RS14620: BON domain-containing protein [Function unknown]
- EQU24_RS14660: BON domain-containing protein [Function unknown]
- urtC (EQU24_RS14920): urea ABC transporter permease subunit UrtC [Intracellular trafficking, secretion, and vesicular transport]
- urtB (EQU24_RS14925): urea ABC transporter permease subunit UrtB [Intracellular trafficking, secretion, and vesicular transport]
- EQU24_RS15090
- EQU24_RS15205: alpha/beta fold hydrolase [Lipid transport and metabolism]
- EQU24_RS15235: hypothetical protein
- tusD (EQU24_RS15475): sulfurtransferase complex subunit TusD [Inorganic ion transport and metabolism]
- EQU24_RS15740: hypothetical protein
- EQU24_RS15785: MotA/TolQ/ExbB proton channel family protein [Intracellular trafficking, secretion, and vesicular transport]
- flhB (EQU24_RS15930): flagellar type III secretion system protein FlhB [Cell motility]
- fliR (EQU24_RS15935): flagellar biosynthetic protein FliR [Cell motility]
- fliQ (EQU24_RS15940): flagellar biosynthesis protein FliQ [Cell motility]
- fliP (EQU24_RS15945): flagellar type III secretion system pore protein FliP [Cell motility]
- EQU24_RS16005: CpaF family protein [Intracellular trafficking, secretion, and vesicular transport]
- EQU24_RS16145: glycine cleavage system regulatory protein [Amino acid transport and metabolism]
- EQU24_RS16240: hypothetical protein
- EQU24_RS16325: hypothetical protein
- EQU24_RS16355: hypothetical protein
- EQU24_RS16375: hypothetical protein
- EQU24_RS16405: inovirus Gp2 family protein [Function unknown]
- EQU24_RS16505: hypothetical protein
- EQU24_RS16555: hypothetical protein
- ybgC (EQU24_RS16620): tol-pal system-associated acyl-CoA thioesterase [Function unknown]
- EQU24_RS16870: flagellar protein FlgN [Cell motility]
- EQU24_RS17000: DUF4266 domain-containing protein [Function unknown]
- EQU24_RS17005: TlpA family protein disulfide reductase [Post-translational modification, protein turnover, and chaperones]
- EQU24_RS17010: hypothetical protein
- EQU24_RS17015: hypothetical protein
- EQU24_RS17030: alkaline phytoceramidase [Function unknown]
- EQU24_RS17040: hypothetical protein [Inorganic ion transport and metabolism]
- EQU24_RS17135: nitrogen fixation protein NifZ [Post-translational modification, protein turnover, and chaperones]
- EQU24_RS17150: hypothetical protein [Function unknown]
- EQU24_RS17180: hypothetical protein [Inorganic ion transport and metabolism]
- EQU24_RS17225: ferredoxin [Energy production and conversion]
- EQU24_RS17260: RnfABCDGE type electron transport complex subunit B [Energy production and conversion]
- EQU24_RS17300: hypothetical protein
- EQU24_RS17335: hypothetical protein [Function unknown]
- EQU24_RS17360: ISKra4 family transposase [Replication, recombination and repair]
- EQU24_RS17365: hypothetical protein
- EQU24_RS17400: hypothetical protein
- EQU24_RS17475: hypothetical protein
- EQU24_RS17505: hypothetical protein
- EQU24_RS17700: IS66 family transposase [Replication, recombination and repair]
- EQU24_RS17845: ParA family protein [Cell cycle control, cell division, chromosome partitioning]
- EQU24_RS17925: NAD(P)-dependent oxidoreductase [Lipid transport and metabolism]
- EQU24_RS18005: hypothetical protein
- rplM (EQU24_RS18060): 50S ribosomal protein L13 [Translation, ribosomal structure and biogenesis]
- moxI (EQU24_RS18125): methanol dehydrogenase [Cell wall/membrane/envelope biogenesis]
- EQU24_RS18160: hypothetical protein
- EQU24_RS18190: hypothetical protein
- EQU24_RS18295: hypothetical protein
- EQU24_RS18380: Rpn family recombination-promoting nuclease/putative transposase [Function unknown]
- EQU24_RS18420: hypothetical protein [Function unknown]
- EQU24_RS18425: transposase [Replication, recombination and repair]
- rfbA (EQU24_RS18450): glucose-1-phosphate thymidylyltransferase RfbA [Cell wall/membrane/envelope biogenesis]
- rfbC (EQU24_RS18455): dTDP-4-dehydrorhamnose 3,5-epimerase [Cell wall/membrane/envelope biogenesis]
- EQU24_RS18485: hypothetical protein
- EQU24_RS18505: hypothetical protein
- EQU24_RS18585: hypothetical protein [Replication, recombination and repair]
- nagZ (EQU24_RS18720): beta-N-acetylhexosaminidase [Cell wall/membrane/envelope biogenesis]
- EQU24_RS18830: hypothetical protein
- ribA (EQU24_RS18945): GTP cyclohydrolase II [Coenzyme transport and metabolism]
- EQU24_RS19030: hypothetical protein
- EQU24_RS19075: hypothetical protein
- EQU24_RS19080: lipoprotein signal peptidase [Cell wall/membrane/envelope biogenesis]
- rpsT (EQU24_RS19105): 30S ribosomal protein S20 [Translation, ribosomal structure and biogenesis]
- EQU24_RS19120: 50S ribosomal protein L27 [Translation, ribosomal structure and biogenesis]
- EQU24_RS19155: DUF2182 domain-containing protein [Function unknown]
- EQU24_RS19265: glutaredoxin family protein [Post-translational modification, protein turnover, and chaperones]
- EQU24_RS19270: TIGR00645 family protein [Function unknown]
- EQU24_RS19665: hypothetical protein
- lexA (EQU24_RS19890): transcriptional repressor LexA [Transcription]
- EQU24_RS19925: hypothetical protein
- EQU24_RS20205: hypothetical protein
- EQU24_RS20385: hypothetical protein [Function unknown]
- EQU24_RS20415: ATP synthase subunit I [Function unknown]
- EQU24_RS20450: hypothetical protein
- EQU24_RS20500: hypothetical protein
- EQU24_RS20670: AlpA family phage regulatory protein [Transcription]
- EQU24_RS20740: TIR domain-containing protein
- EQU24_RS20800: hypothetical protein
- EQU24_RS20820: hypothetical protein
- EQU24_RS20900: hypothetical protein
- EQU24_RS20950: ISKra4 family transposase [Replication, recombination and repair]
- EQU24_RS21050: energy transducer TonB [Cell wall/membrane/envelope biogenesis]
- EQU24_RS21210: hypothetical protein
- EQU24_RS21645: hypothetical protein
- EQU24_RS21670: transcription termination factor Rho [Transcription]
- EQU24_RS21810: XRE family transcriptional regulator [Transcription]
- EQU24_RS21820: hypothetical protein
- EQU24_RS21860: type II toxin-antitoxin system HicA family toxin [Function unknown]
- EQU24_RS22110: hypothetical protein

iModulon: 23 iModulon
Category: Uncharacterized
